Vascular Ring
Homo sapiens, Harmonizome dataset DisGeNET Gene-Disease Associations

A developmental defect of the aortic arch system in which the trachea and esophagus are completely encircled by connected segments of the aortic arch and its branches. This occurs if the normal process of regression and persistence of the bilateral embryonic aortic arches fails. (Human Phenotype Ontology, HP_0010775)

Link: https://www.disgenet.org/browser/0/1/0/C0221214
Set type: disease
Association: gene-disease associations curated from genetic association studies
Measurement: genetic association by data aggregation from genome-wide association and other genetic association studies

Genes (8):
ELN, EP300, PIK3R2, CREBBP, ROS1, DMTN, MAOA, GPER1
